Aquimarina sp. AD1: curated Gene Ontology annotations
Source: UniProt-GOA
Evidence codes: EXP inferred from experiment

alpha-agarase activity (molecular function, GO:0033953)
- D1815_03730 (Funoran endo-alpha-hydrolase): enables, EXP PMID:38763726
